Craniofacial dystonia
Homo sapiens, Enrichr library Rare Diseases AutoRIF Gene Lists

Set type: genes associated with a disease
Resource: https://amp.pharm.mssm.edu/geneshot/

Genes (30):
ACTB ACTG1 ADPRHL1 ATM BRCA1 BRCA2 C2 CIZ1 COIL DCUN1D2 DDC FES FRY GPI MARK2 NSF PRKN PRKRA RAX SGCE SLC9D1 SNAP25 SPTAN1 STXBP1 TAF1
TFDP1 TG THAP1 TOR1A TRPV1
